PCNA-p21 complex
Rattus norvegicus, Gene Ontology annotations

A protein complex that contains the cyclin-dependent protein kinase inhibitor p21WAF1/CIP1 bound to PCNA; formation of the complex inhibits DNA replication.

Identifier: GO:0070557
Parent terms: is a nuclear protein-containing complex
Aspect: cellular component
Evidence codes: IEA electronic annotation; ISO sequence orthology; ISS sequence or structural similarity

Genes annotated directly (2):
- Cdkn1a (cyclin-dependent kinase inhibitor 1A): is active in, ISO | part of, ISO
- Pcna (proliferating cell nuclear antigen): part of, ISS; IEA; ISO
